Organism: Canis lupus familiaris
Source: Gene Ontology annotations
Aspect: cellular component
Evidence codes: IEA electronic annotation

Genes annotated directly (2):
- PRPF4 (pre-mRNA splicing tri-snRNP complex factor PRPF4): part of, IEA
- SART3 (spliceosome associated factor 3, U4/U6 recycling protein): colocalizes with, IEA

GO term: U4/U6 snRNP
A ribonucleoprotein complex that contains the extensively base paired small nuclear RNAs U4 and U6, a heptameric ring of Sm proteins associated with U4, the Lsm2-8 heptameric ring complex associated with U6, as well as several proteins that are unique to the U4 snRNP or U6 snRNPs, some of which remain associated with the U4/U6 snRNA both while the U4 snRNP is free or assembled into a series of spliceosomal complexes.
Identifier: GO:0071001
Parent terms: is a spliceosomal snRNP complex
